Transcription factor: HOXC8 (homeobox C8)
Species: Homo sapiens
Database: ChEA3 tissue library, cervix
Content: genes co-expressed with the factor in samples of this tissue

Co-expressed genes (300):
HOXC6, CACNA2D2, HOXC9, RBPMS2, GLI1, PRR36, COL26A1, BCORL1, OLFM2, NELFCD, AC145212.2, SCG2, KLF2P1, TMEM88, MAGEA5P, SCAMP5, XXBAC-BPG32J3.22, CERS1, KAAG1, FOXO3B, ZNF280A, OTOL1, CITED1, IGLON5, DASS-161H22.6,
CH507-9B2.5, FAR2P4, HMGB3P18, BEND4, TMEM179, LIN28B, CAMKV, RNASEH1P1, SYN1, AC133551.1, NALF2, MED15P8, DCDC2, OR8A1, PIANP, GPR3, TP53TG3F, MAGEA4, MYT1, SLC8A2, NF1P10, NF1P8, PHLPP1, DRD5P2, CCT7P2,
RP11-510P12.1, CBLN1, RAB6B, AC092013.1, RP11-15H7.2, ENTREP2, RP11-129H15.1, HMX1, KLHDC8A, SOX2, NKAIN1P1, SCGB3A2, CCDC92B, DKKL1, ZNF705D, TBC1D3P1, AC243734.1, GDF1, KIF1A, GRID2, CNOT3, ZFP64, RP11-404K5.1, CARD18, MKNK2P1,
CCDC63, CITED2, RAB39B, USP44, LRRC53, KCNQ4, GATA4, OGDHL, RGS4, GS1-600G8.4, MMRN1, OLIG2, RP11-191H23.1, AC104073.1, SEMA3D, KIF5A, CA8, ACTG1P22, KISS1R, ATXN3L, RP11-763B22.7, GBX2, RP11-165D20.1, MRPS36P5, RP5-961K14.1,
NLRP4, CH17-13I23.1, GABRD, DIRAS1, ZNF473, NUP62, GPC4, CMTM1, SYT3, DPP3P2, RP11-81H14.4, RP5-1033K19.2, CLUHP4, CES5AP1, LDHBP3, RP11-364B14.3, LINGO1, TP53TG3C, PALM3, SOX8, MAP3K14, TP53TG3GP, ZNF705G, ARRB2, DUX4L19,
NR5A2, IGHV2OR16-5, NKX2-5, PEDS1, MEIOB, RP11-47A17.2, DLGAP3, GAP43, CTRL, TRIML1, TUBB4A, ADGRG6, DEFB134, RP11-536C10.17, AGAP3, RP11-436H11.1, PRRT4, GLDC, SPMIP2, TINAG, HMOX1, ZNF48, RPE65, HCRTR2, TMEM183AP1,
ZSCAN1, CDRT15P10, RNASEH1P2, SPRY1, NF1P7, SALL4, BRSK2, GP1BB, AIFM1, CCDC137, LARS2, ISL2, HOXD1, CHRNA4, SRXN1, UBTF, PAX2, GPC3, RIMS3, SUMO1P1, TOX, CLUHP5, HIRA, NKAIN1, TERT,
SOX12, PRAME, CIB2, ELOCP18, CEND1, PPP1R1A, PPM1E, HSPA1B, CUX2, CYP26A1, CYP1D1P, POM121L2, ANKRD39, PM20D1, ISYNA1, C19orf81, MAGEA10, WLS, PARD6A, RP11-261B23.1, TP53TG3B, TGIF2LX, ANKRD13B, DLX2, MLLT10P2,
AC018755.16, FAM90A7, DHX33, UBE2O, GNAT3, MBOAT7, C2orf69P1, ZNF384, KIF5C, MAB21L2, SP3P, ZMYM3, RP11-432M8.17, SRRM2, ATP11A, QRICH1, CTD-2583A14.11, ADAM11, HDHD5, CRMP1, KCNH2, PPP5C, TSSK3, ACTL6B, ZNF705CP,
SNCB, MAGEA9B, TUBB2B, GRIK5, SMIM45, IGF2BP1, ANKRD1, ABCG4, MAGEA2, SHISA7, UQCRFS1P3, CACNG7, DNAAF5, RP4-730K3.3, ARMC12, HSD17B1P1, ILF3, TRIM48, POMGNT2, PAX3, HABP4, MYOZ2, KCNQ2, NFRKB, GSK3A,
CNNM3, NIPSNAP1, CT476828.21, CT476828.5, ANKS6, TAF4, PRR7, PELP1, PHF21B, PALD1, E2F2, TMEM94, NPRL3, ENTREP3, SIRT3, NPAS1, ADGRB1, TAB1, PDZD4, ZNF746, MAP4, ZNF76, DNAI1, DCAF1, ZIC2,
RP4-740C4.5, CNGA4, ERBB4, HPCA, FBP2, SMARCC1, TMPRSS6, PRKCG, LHX2, RP4-816N1.8, ZBTB40, DDX11L16, DNAJB1, FOXE3, SKIDA1, NPPC, DNAJA3, BCL9, DHRS11, HTR6, DLL3, CTU1, TRAP1, DDX53, CFAP77
